# congenital malabsorptive diarrhea 4

Organism: Rattus norvegicus
Source: Alliance of Genome Resources disease annotations
Evidence codes: IEA electronic annotation

A congenital diarrhea characterized by severe intestinal malabsorption and an absence of enteroendocrine cells that has material basis in mutation in the gene encoding neurogenin-3 (NEUROG3) on chromosome 10q21.3.

Associated genes (1):
- Neurog3 (neurogenin 3): implicated via orthology, IEA based on NEUROG3 (Hsa)

Identifier: DOID:0060779
Synonyms: congenital malabsorptive diarrhea 4 with diabetes mellitus and combined pituitary hormone deficiency; congenital malabsorptive diarrhea due to paucity of enteroendocrine cells; congenital malabsorptive diarrhea with diabetes mellitus and combined pituitary hormone deficiency; congenital malabsorptive diarrhoea 4; congenital malabsorptive diarrhoea due to paucity of enteroendocrine cells; DIAR4
Parent terms: is a secretory diarrhea; is a autosomal recessive disease; is a congenital diarrhea; is a Malabsorption Syndromes
